Organism: Schizosaccharomyces pombe
Source: Gene Ontology annotations
Aspect: molecular function
Evidence codes: EXP inferred from experiment; IBA biological aspect of ancestor; IDA direct assay; IMP mutant phenotype; ISS sequence or structural similarity

Genes annotated directly (6):
- gmh5: enables, ISS
- gmh3: enables, EXP (part of protein N-linked glycosylation) PMID:33909078; IDA (part of protein N-linked glycosylation) PMID:9839953; IBA
- gmh6: enables, EXP (part of protein O-linked glycosylation) PMID:33909078
- gmh1: enables, EXP (part of protein N-linked glycosylation) PMID:33909078; IBA
- gmh2: enables, EXP (part of protein N-linked glycosylation) PMID:33909078; IBA
- gma12: enables, EXP (part of protein O-linked glycosylation) PMID:33909078; IMP PMID:7522655; IDA (part of protein N-linked glycosylation) PMID:9839953; IDA (part of protein O-linked glycosylation) PMID:9839953

GO term: alpha-1,2-galactosyltransferase activity
Catalysis of the transfer of a galactose residue from a donor molecule, such as GDP-galactose or UDP-galactose, to an oligosaccharide, forming an alpha-1,2-linkage.
Identifier: GO:0031278
Parent terms: is a galactosyltransferase activity
